GO term: segmentation
Species: Gallus gallus
Database: Gene Ontology annotations
Description: The regionalization process that divides an organism or part of an organism into a series of semi-repetitive parts, or segments, often arranged along a longitudinal axis.
Identifier: GO:0035282
Parent terms: is a regionalization
Child terms with annotated genes: somitogenesis (20); blastoderm segmentation (9); segment specification (7); central nervous system segmentation (1); trunk segmentation (1)
Aspect: biological process
Evidence codes: NAS non-traceable author statement

Genes annotated directly (1):
- EPHA4 (EPH receptor A4): involved in, NAS PMID:14516678

Further genes annotated to more specific terms (35):
A0A8V0XX09, A0A8V1A7R6, COBL, CRB2, DLL1, FN1, FOXB1, IRX1, IRX2, LOC121107539, MESP1, MESP2, MTF2, NKX3-1, NRP2, OSR1, PLD6, PLXNA2, PPP2R3A, PTN, RIPPLY2, SEMA3C, TAF10, TASOR, TBX18,
TBX3, TBXT, TCAP, TDRD1, TDRD5, TDRD7, TDRKH, TGFB2, TIGD5, ZIC3
